Pelophylax plancyi: curated Gene Ontology annotations
Source: UniProt-GOA
Evidence codes: ISS sequence or structural similarity

mitochondrial inner membrane (cellular component, GO:0005743)
- mt-cyb (Cytochrome b): located in, ISS
